L-threonylcarbamoyladenylate synthase activity
Dictyostelium discoideum, Gene Ontology annotations

Catalysis of the reaction: L-threonine + hydrogencarbonate + ATP = L-threonylcarbamoyladenylate + diphosphate + H2O.

Identifier: GO:0061710
Parent terms: is a nucleotidyltransferase activity
Aspect: molecular function
Evidence codes: IBA biological aspect of ancestor; IEA electronic annotation

Genes annotated directly (1):
- DDB_G0278955 (hypothetical protein): enables, IEA; IBA
